# EPHA10 (EPH receptor A10)

Organism: Homo sapiens
Source: KEA3, mentha library
Content: binding partners from mentha

Interacting proteins (5):
BANP CAMK2D EPHA7 FHL3 TFCP2
